Organism: Caenorhabditis elegans
Source: WormEnrichr library Human Diseases from WormBase 2018
Set type: genes linked to a human disease

Genes (10):
sip-1 hsp-16.49 hsp-17 hsp-16.1 hsp-16.20 hsp-16.2 hsp-16.48 hsp-16.21 hsp-16.11 hsp-16.41

Set: cataract 9 multiple types(DOID:0110266)
